Organism: Mus musculus
Source: Alliance of Genome Resources disease annotations
Evidence codes: IEA electronic annotation

Associated genes (1):
- Pyroxd1 (pyridine nucleotide-disulphide oxidoreductase domain 1): implicated via orthology, IEA based on PYROXD1 (Hsa)

Disease: myofibrillar myopathy 8
A myofibrillar myopathy that is characterized by childhood onset of slowly progressive proximal muscle weakness and atrophy resulting in increased falls, gait problems, and difficulty running or climbing stairs, and has material basis in autosomal recessive inheritance of homozygous or compound heterozygous mutation in the PYROXD1 gene on chromosome 12p12.
Identifier: DOID:0080308
Synonyms: MFM8; PYROXD1-RELATED CONDITION
Parent terms: is a autosomal recessive disease; is a myofibrillar myopathy
